ZNF883 (zinc finger protein 883)
Homo sapiens, ChEA3 tissue library, urinary

Content: genes co-expressed with the factor in samples of this tissue

Co-expressed genes (300):
TSTD3P, RPS4XP16, RP11-27I1.4, AC016582.2, FAM187B2P, PGBD4P3, GLUD1P2, MIPEPP3, CTD-2285G11.1, DEFB109D, RP4-614O4.11, CTD-2313N18.7, RP11-508N22.9, RP11-403I13.9, RP11-343C2.9, RP5-937E21.8, MRPS31P4, RP11-193F5.4, ADAM20P1, LGALS9DP, ADAM21, RP11-236F9.2, SIGLEC22P, PFN1P3, GLUD1P3,
SYNJ2BP-COX16, RP11-505K9.4, RP11-369J21.13, PPP1R2P1, AP002884.2, RP11-407P15.1, TRGV1, AC018804.6, AC007272.3, XX-FW81066F1.2, CCDC192, BMS1P21, RP11-119D9.4, RP11-727A23.1, SUGT1P1, RP11-77K12.5, SRP54-AS1, ZNF705EP, RP11-84A14.6, MRPL35P3, RP11-756A22.7, H3P4, ANTXRLP1, PKD1L3, CTXN2,
AC213203.1, BMS1P7, WASHC2FP, RP11-382B18.5, SMURF2P1, SPTLC1P1, RP11-402G3.3, RP11-23J9.6, LA16C-306E5.2, YTHDF3, RP11-402G3.5, FAM238A, CEP164P1, RNASE3, TEX21P, RFPL1, AC055876.1, RP3-465N24.5, RPS21P4, OR52H2P, TEX12, OR52V1P, RP11-266K4.1, RP11-885B4.2, RP11-23J9.7,
PFN1P4, IDSP1, REP15, RP11-123K3.4, RP11-73B2.6, AC130709.1, PFN1P8, RP11-697N18.3, RP11-474N8.9, RP11-403F21.4, TAS2R12P, RP11-586K12.13, ENPP7P1, RP1-302G2.5, AC090958.5, RPS10P2, TRGV2, RP11-403P17.5, RPS3AP34, AC243587.1, HMGN2P5, PARP4P3, RP11-795F19.5, OR2A1, ZNF705A,
MBL1P, TRGV3, RPL23AP53, PPP1R2, RP11-157L3.6, AC092835.2, AC023908.1, CR848007.2, ATE1OSP, GS1-259H13.13, RP11-303G3.6, CTC-295J13.3, HMGN2P28, LMO7DN, RP11-58C22.1, CYP2G1P, CTD-2666L21.1, HCG27, AGAP10P, STRIP1, RP11-301M17.1, PFN1P6, CCL27, OR5AH1P, RP11-1223D19.2,
RP11-213G2.1, FAM86FP, AC131097.4, RP11-96L14.7, RP11-81A22.5, BMS1P12, BTNL10P, RP13-33H18.1, UBXN8, C14orf180, TBC1D26, RP11-104G3.2, RP11-134G8.6, RPL23AP34, BMS1P4, PGA5, RP11-50E11.2, PRSS51, RPL23AP51, RIOX1, RP11-262H14.11, ESRRAP2, RP11-848G14.2, AC005779.2, MISFA,
RAB40AL, RP11-506K19.1, RNASE2, RP11-340E6.1, ULK4P2, OR5BK1P, C1QTNF9B, ZBTB32, GCSHP3, RP11-605P22.1, VPS11, GOLGA8M, ZNF137P, RP11-15H20.8, RP3-511B24.5, PTCHD3P1, NPPA, OR6E1P, DEFB109B, ANKRD62P1, CCDC196, AC004381.8, RPSAP41, AC144568.4, TDH,
OR7E47P, XXBAC-BPG181B23.6, RP11-453E17.3, PHF24, GJA9, RP5-875O13.6, ZNF57, RP11-763B22.3, RP11-472I20.5, GLUD1P6, AC010547.9, TRIM26BP, FAM86HP, SPDYE18, HSFY2, ZBTB45P1, RP11-727A23.8, GPR79P, SLC30A5, RP11-119F19.4, AC027682.1, EEF1DP2, RP11-295P9.13, HCG22, RP11-100G15.10,
NDUFV2P1, ST7, RP11-55J15.2, NR2E3, CHRM1, PDE4DIPP4, RNASE4, RP11-618P13.1, OR2C3, TPTE2P3, RP4-777O23.3, HMGN2P27, RP11-643G16.4, RP11-214K3.25, FSIP1, RP11-98L12.2, AP003419.11, CYP4F25P, RP11-134E15.1, HMGB1P35, RP11-903H12.5, AGAP13P, MICE, HNRNPA1P7, MBLAC1,
ZNRF2P2, KRTAP5-2, KLRA1P, ZFP90, RP11-404P21.9, RP11-12A20.11, FAM91A1, LINC00674, CATSPERZ, E2F4, OR3A3, NRN1L, CH17-13I23.3, RP13-210D15.4, IGHE, ACOT6, RP11-244K5.6, NUDT7, OR51K1P, C16orf46, IGKJ2, AC018735.1, BBOF1, PSPC1P1, RP1-172H20.4,
ARSLP1, RP11-529H20.3, RP11-495P10.10, RP11-475I24.9, ANG, RP11-464D20.2, RP11-322E11.6, SERGEF, RP5-1173I20.1, ANOS2P, RP11-204M4.2, OVCA2, RP11-274B21.13, SCAMP1, RP11-141C7.5, RP11-111F5.5, ZNF729, INHCAP, RP1-37E16.12, WASHC2EP, OR7E12P, VMA12, NKAPP1, KCNK4, TRBV27,
PIK3R6, RP11-113D6.10, SPAAR, ALX3, CLDN34, BLID, CHMP4A, ULK4P1, RP11-343C2.7, KRT18P12, C3orf86P, IFITM4P, ZNF512, ABHD16A, POM121L9P, AC009120.3, FAM91A3P, MBL3P, PARG, NINJ2, PPIEL, ENPP7P3, SMIM26, DEFB109A, RP11-100G15.12
